Abnormal Pancreatic Beta Cell Morphology MP:0005217
Mus musculus, Enrichr library MGI Mammalian Phenotype Level 4 2024

Set type: genes associated with a phenotype
Resource: http://www.informatics.jax.org/

Genes (38):
INS, Lepr, Rps6, Rps6kb1, Neurod1, Dnajb9, Ptpn1, E2f1, Irs1, Parg, Myrip, Egfr, Sidt2, Bid, Prkcd, Kl, Stat4, Rpsa, Arfgef3, Crebbp, Myd88, Irs2, Akap5, Tle3, Pttg1,
Neurog3, Abcc8, Gck, Dnajc3, Tlr2, Lep, Sytl4, Mmut, Nnat, Cpe, Fstl3, Sec61a1, B2m
